# Fanconi anemia complementation group R

Organism: Rattus norvegicus
Source: Rat Genome Database disease ontology annotations
Evidence codes: ISO sequence orthology

A Fanconi anemia that has material basis in heterozygous mutation in the RAD51 gene on chromosome 15q15.

Genes annotated directly (1):
- Rad51 (RAD51 recombinase): ISO from OMIM; ISO from ClinVar PMID:25741868

Identifier: DOID:0111090
Synonyms: Fanconi anemia of complementation group R; FANCR
Parent terms: is a autosomal dominant disease; is a Fanconi anemia
